Compound: sulfisoxazole
Species: Homo sapiens
Database: DSigDB
Evidence: approved drug, PubChem bioassay activity

Targets (4):
- AR (androgen receptor): Ratio Potency (uM) 19.7391 uM; Potency 21.3138 uM
- EDNRA (endothelin receptor type A): IC50 21.88 uM
- ESR1 (estrogen receptor 1): Potency 29.8493 uM
- TSHR (thyroid stimulating hormone receptor): Potency 12.5893 uM
